Gene list: macrophage differentiation (GO:0030225)
Species: Danio rerio
Database: FishEnrichr library GO Biological Process GeneRIF
Set type: genes linked to the term through PubMed papers that mention both

Genes (9):
cebpa, il4, irf8, ism1, LOC101885606, rac2, sp7, spi1b, stat6
